# ALX1 (ALX homeobox 1)

Organism: Homo sapiens
Source: ChEA3 tissue library, liver
Content: genes co-expressed with the factor in samples of this tissue

Co-expressed genes (300):
RP11-28P17.3, PCDH7, ZNF732, SEMA3D, FAF2P1, ATP5PBP7, AC080125.1, RP11-54I5.1, MIA, ZSCAN23, FREM2, AC104297.1, LRP2, DCLK3, PRTG, NDNF, RBMXL3, RP11-435I10.5, NAALAD2, RP11-185O21.1, NSUN7, DDX43P1, CNKSR2, ARHGAP44, RP11-346J10.3,
RP11-344N17.6, RP11-584P21.4, PCDHB2, RP11-451O18.1, CYCSP35, RP5-1106H14.1, GDF6, RNASEH1P1, ERHP1, ZNF320, SLC35F1, PCDHA8, SUMO2P6, ISL1, HNRNPA1P43, AC009506.2, RP11-308D16.1, GPR160, RP5-1121H13.1, AFG3L2P1, VDAC1P6, RP11-708H21.1, CTD-2033A16.2, FAT3, MAPK6P4,
ABHD17C, RP11-272G22.2, MTCYBP15, CCNJL, RP3-425C14.7, RPS6P7, HTR1E, ROR1, RP11-560G2.2, KLHL1, MYO9A, EIF1AXP2, PSPH, RPS15AP9, LY75-CD302, PGAM1P9, RP6-29D12.3, DBX1, MAGED4, TNFSF9, SERAC1, CTSV, RARB, SYNPR, KRTAP5-4,
PTPN13, TSPYL3, TENM3, RP11-612J15.3, RP11-93M12.1, RPL7P5, B4GALT4, NIPSNAP2, AC092013.1, HTATSF1P1, RP11-361A23.3, RP11-538P18.1, RP11-147K6.2, TRIML2, RP11-358L22.2, UBTFL9, IGKV1OR9-2, ZNF738, RP11-126D17.1, EPHA4, RP5-862P8.3, SPATA31F1, EEF1A1P15, PCDHA2, RPL34P18,
COX5BP1, RPL36AP6, EEF1A1P17, RP11-313E4.1, RP5-994D16.11, EYA1, KB-1247B1.1, ZNF730, CD70, RPS23P7, SAR1AP1, ELAVL2, ZNF486, RPSAP28, CMTM4, RP11-214N15.5, AC099535.4, EFNB2, COLEC12, ZNF66, ZNF284, SNHG33, VPS35, RPL3, PIGX,
BNIP5, CRISPLD1, RP11-820K3.2, DUSP15, AC003682.17, RPS4XP17, DCLRE1C, ENTPD4, HMGN1P14, RPL4P4, SLIT2, EPCAM, SOX11, SLCO6A1, FZD3, PLAG1, FTH1P5, SCAND3P1, GDPD2, RP11-5A11.2, RPSAP66, RP11-552E4.3, RP11-43P5.1, RP3-468K18.7, PPIL6,
CDRT15P5, CTNNB1, RP11-93O17.2, RP1-138B7.6, PLCE1, AL513122.1, RPL31P54, MCFD2P1, PCDHA9, SLC26A4, KIAA1210, SEPTIN7P8, CELF5, ZNF286A, AC068137.13, CYP2T3P, HOXD12, OR7E148P, RP11-505K9.3, CTD-2272D18.2, RAD23BP2, NACA2, TET1, AC009413.2, AC007325.3,
AC023491.1, OTUD3, TFAP2B, PLEKHA8, GRIA4, AC018867.1, APOOP1, THAP12P2, SYT14, RP11-3L10.2, MTND2P13, RP11-288G3.3, RPL30P14, OR10V3P, NEK8, TRIM6-TRIM34, FADS3, ZNF280B, LLNLF-187D8.1, ZNF93, RP11-369G6.2, RP11-146N23.1, RP11-204K16.1, AC006445.6, PITX2,
RP11-503N18.5, RP11-229A12.2, MEX3C, RP3-468K18.5, KRT8P4, RP11-350G24.2, RPL9P16, RP11-697N18.1, PAICSP6, FAHD2P1, THEM7P, SLC25A24, FAM110D, CLDN18, ZNF737, CTB-85P21.1, ADRB1, APLP2, EEF1A1P7, ZNF268, RPL4P3, SALL4, NOX4, RPL7AP14, PARD6B,
RP11-451G4.2, FHIP1A, RPS4XP21, PCDH17, SKP2, SCUBE2, RPS18P6, SLC39A10, VDAC1P3, P3H2, TXNP6, EEF1A1P12, ATP4A, CDK7, USP53, RP11-344H11.5, BMPR1A, RPGRIP1, AC003002.6, AP000619.6, KCNK16, RPS8P6, KCNA4, EEF1GP7, LIN28A,
EEF1A1P16, ROR2, PCNX2, PCDHB1, ANXA2P2, OR2A13P, MYL6P2, RPS2P45, LRRC1, ELAPOR2, PKIB, STX3, UBE2V1P2, CCDC169-SOHLH2, MTCYBP32, RBM20, NEU1, MIMS1, PCDHGB6, CLEC19A, FOCAD, ZNF100, CTD-2062F14.2, DNASE1, TRO,
KXD1, CTD-2554C21.1, SPRR2F, EEF1A1P10, CACNA1A, ZNF70, MAPKBP1, QPCTL, ERO1A, GDF15, APOBEC1, PAPSS1, GALNT12, RP11-343B5.1, GS1-304P7.2, TUBB2B, RPL5P35, PCDHA10, RP11-144L1.8, RP11-416L21.2, CTD-2538A21.1, OVOL1, RP11-537I16.2, RP11-305L7.5, RPL21P129
